Organism: Gallus gallus
Source: Gene Ontology annotations
Aspect: biological process
Evidence codes: IEA electronic annotation; ISS sequence or structural similarity

Genes annotated directly (1):
- ARL6IP5 (ADP ribosylation factor like GTPase 6 interacting protein 5): involved in, ISS; IEA

GO term: negative regulation of L-glutamate import across plasma membrane
Any process that stops, prevents or reduces the frequency, rate or extent of L-glutamate import into a cell.
Identifier: GO:0002037
Synonyms: down regulation of L-glutamate import; down-regulation of L-glutamate import; downregulation of L-glutamate import
Parent terms: is a regulation of L-glutamate import across plasma membrane; is a negative regulation of organic acid transport; is a negative regulation of transmembrane transport; is a negative regulation of amino acid transport
Regulates: negatively regulates L-glutamate import across plasma membrane
